# CCUGGAG

Organism: Homo sapiens
Source: miEAA, miRBase Seed family mature

microRNAs (1):
- hsa-miR-4254
